PMC9302771-fphar-13-912392.nxml--GSK3B GSK3B
Homo sapiens, Enrichr library Rummagene kinases

Study: PMC9302771
Set type: gene sets mined from supplementary tables of open-access papers
Resource: https://rummagene.com/

Genes (30):
ERBB3, AKR1B1, ADRB2, NCF1B, OLR1, ADRA2C, RELA, PON1, RUNX2, ACHE, CASP8, POR, IRF1, HTR3A, F7, TOP1, PCOLCE, MAOB, PRKCA, NCF1C, CD40LG, ADRA1D, HIF1A, NCF1, RUNX1T1,
CCNA2, SOD1, ODC1, RAF1, ADRB1
